Benzetimide
Homo sapiens, DSigDB

Evidence: Therapeutic Target Database

Inhibitor (5):
- CHRM5 (cholinergic receptor muscarinic 5)
- CHRM3 (cholinergic receptor muscarinic 3)
- CHRM4 (cholinergic receptor muscarinic 4)
- CHRM1 (cholinergic receptor muscarinic 1)
- CHRM2 (cholinergic receptor muscarinic 2)
